Organism: Rattus norvegicus
Source: Gene Ontology annotations
Aspect: molecular function
Evidence codes: IBA biological aspect of ancestor; ISO sequence orthology

Genes annotated directly (1):
- Tff2 (trefoil factor 2): enables, IBA; ISO

GO term: CXCR4 chemokine receptor binding
Binding to a CXCR4 chemokine receptor.
Identifier: GO:0031723
Synonyms: stromal cell-derived factor 1 receptor binding
Parent terms: is a CXCR chemokine receptor binding
